# osteogenesis imperfecta, type 18

Organism: Homo sapiens
Source: GenCC gene-disease validity submissions

Genes (1):
- TENT5A (terminal nucleotidyltransferase 5A): strong (autosomal recessive, Labcorp Genetics (formerly Invitae)) PMID:244574 PMID:26803617; strong (autosomal recessive, PanelApp Australia) PMID:29358272

Identifier: MONDO:0044329
